# (R)-limonene 6-monooxygenase activity

Organism: Mus musculus
Source: Gene Ontology annotations
Aspect: molecular function
Evidence codes: ISO sequence orthology

Catalysis of the reaction: (4R)-limonene + O2 + reduced [NADPH--hemoprotein reductase] = (1R,5S)-carveol + H+ + H2O + oxidized [NADPH--hemoprotein reductase].

Genes annotated directly: enables, ISO (5):
Cyp2c29 Cyp2c37 Cyp2c38 Cyp2c39 Cyp2c50

Identifier: GO:0052741
Synonyms: (R)-limonene,NADPH:oxygen oxidoreductase (6-hydroxylating) activity
Parent terms: is a oxidoreductase activity, acting on paired donors, with incorporation or reduction of molecular oxygen, reduced flavin or flavoprotein as one donor, and incorporation of one atom of oxygen; is a limonene monooxygenase activity
